pulmonary edema
Homo sapiens, Alliance of Genome Resources disease annotations

A respiratory failure that is characterized by the accumulation of fluid in the lung tissues causing disturbance of the gas exchange that may lead to respiratory failure.

Identifier: DOID:11396
Synonyms: Pulmonary Edemas; Wet Lung; Wet Lungs
Parent terms: is a respiratory failure
Evidence codes: IAGP association of genotype and phenotype; IDA direct assay; IEA electronic annotation; IEP expression pattern

Associated genes (14):
- ADA (adenosine deaminase): implicated via orthology, IEA based on Ada (Rno)
- ADRB2 (adrenoceptor beta 2): implicated via orthology, IEA based on Adrb2 (Rno) | implicated, IAGP PMID:20546540
- AGT (angiotensinogen): implicated, IAGP PMID:21393362
- ALOX5 (arachidonate 5-lipoxygenase): implicated via orthology, IEA based on Alox5 (Rno)
- CCL2 (C-C motif chemokine ligand 2): marker via orthology, IEA based on Ccl2 (Rno)
- IL13 (interleukin 13): implicated, IDA PMID:15635619
- IL33 (interleukin 33): marker, IEP PMID:26437894
- NOS2 (nitric oxide synthase 2): marker via orthology, IEA based on Nos2 (Rno)
- NOS3 (nitric oxide synthase 3): marker via orthology, IEA based on Nos3 (Rno)
- SFTPA1 (surfactant protein A1): implicated, IAGP PMID:16162765
- SGMS1 (sphingomyelin synthase 1): marker via orthology, IEA based on Sgms1 (Rno)
- TGFB1 (transforming growth factor beta 1): marker, IEP PMID:24535699
- TNF (tumor necrosis factor): marker, IEP PMID:9628235
- VEGFA (vascular endothelial growth factor A): implicated via orthology, IEA based on Vegfa (Rno)
